Phenotype: nutrient uptake: absent
Species: Saccharomyces cerevisiae S288C
Database: Saccharomyces Genome Database phenotype annotations
Description: Uptake of nutrients into a cell.
Child terms with annotated genes: nutrient uptake: absent (choline) (1); nutrient uptake: absent (biotin) (1); nutrient uptake: absent (lactate) (1); nutrient uptake: absent (pyruvate) (1); nutrient uptake: absent (hydrogenphosphate) (1)

Genes whose perturbation gives this phenotype (1):
- NRT1 (nicotinamide riboside transporter): null, classical genetics PMID:18258590

Further genes annotated to more specific terms (4):
- VHT1 (Vht1p)
- PHO84 (phosphate transporter PHO84)
- HNM1 (Hnm1p)
- JEN1 (monocarboxylate/H+ symporter)
